GO term: SAGA complex
Species: Candida parapsilosis CDC317
Database: Gene Ontology annotations
Description: A SAGA-type histone acetyltransferase complex that deubiquitinates H2A and/or H2B. This complex is organized into several functional submodules: a structural core including the activator binding module and consisting of ADA1 or a homolog, members of the SPT and TAF protein families as well as promotor recruitment factor TRRAP/TRA1, a histone acetyltransferase (HAT) module consisting of GCN5/KAT2A or PCAF/KAT2B, ADA2, ADA3/NGG1, and SGF29 or homologues thereof, a histone deubiquitinase (DUB) module consisting of ATXN7/SGF73, ATXN7L3/SGF11, ENY2/SUS1 and USP22/UBP8 or homologues thereof, and in some taxa a splicing module consisting of SF3B3 and SF3B5 or homologues thereof (not in fungi). In budding yeast also contains Spt8 which distinguishes it from SAGA-like (SLIK) complex (GO:0046695).
Identifier: GO:0000124
Synonyms: Spt-Ada-Gcn5-acetyltransferase complex
Parent terms: is a SAGA-type complex; is a peptidase complex
Aspect: cellular component
Evidence codes: IEA electronic annotation

Genes annotated directly (1):
- CPAR2_808600 (uncharacterized protein): part of, IEA
